Disease: lissencephaly 1
Species: Saccharomyces cerevisiae S288C
Database: Alliance of Genome Resources disease annotations
Description: A lissencephaly characterized by an abnormally thick cortex, reduced or abnormal lamination, and diffuse neuronal heterotopia that has material basis in heterozygous mutation in the PAFAH1B1 gene on chromosome 17p13.3.
Identifier: DOID:0112237
Synonyms: ILS; LIS1; LISSENCEPHALY, CLASSIC; LISSENCEPHALY DUE TO LIS1 MUTATION; LISSENCEPHALY SEQUENCE, ISOLATED; PAFAH1B1-related lissencephaly
Parent terms: is a lissencephaly; is a autosomal dominant disease
Evidence codes: IEA electronic annotation

Associated genes (1):
- PAC1 (Pac1p): implicated via orthology, IEA based on PAFAH1B1 (Hsa)
